Organism: Drosophila melanogaster
Source: FlyBase phenotype annotations (phenotypic class, or the anatomical structure affected)

Genes whose perturbation gives this phenotype (6):
- ple (pale): ple<4> PMID:3126282
- RecQ4 (RecQ4 helicase): RecQ4<G7470> PMID:18755177
- spidey (spidey): spidey<UAS.ORF.GW.Tag:HA> (P-stage) PMID:27333054
- Spn28Dc (Serpin 28Dc): Spn28Dc<Δ2> (larval stage) PMID:22227521
- trx (trithorax): trx<JY21> PMID:10224264; trx<Z16> PMID:10224264
- Ubx (Ultrabithorax): Ubx<9.22> PMID:1935688

Further genes annotated to more specific terms (123):
- 14-3-3zeta (14-3-3zeta)
- 3R-66-38 (3R-66-38)
- Abd-B (Abdominal B)
- Abd-B::Dfd
- ali (alice)
- Atg8a (Autophagy-related 8a)
- Awh (Arrowhead)
- babo (baboon)
- bcd (bicoid)
- blow (blown fuse)
- Btk (Bruton tyrosine kinase)
- cact (cactus)
- Cdk8 (Cyclin-dependent kinase 8)
- cic (capicua)
- crb (crumbs)
- crc (cryptocephal)
- CrebA (Cyclic-AMP response element binding protein A)
- ct (cut)
- Ctr1A (Copper transporter 1A)
- cv-c (crossveinless c)
- CycC (Cyclin C)
- cype (cyclope)
- dare (defective in the avoidance of repellents)
- Delta (delta)
- didum (dilute class unconventional myosin)
- dl (dorsal)
- dome (domeless)
- dos (daughter of sevenless)
- dpp (decapentaplegic)
- dsb (debris buster)
- dsh (dishevelled)
- e (ebony)
- ea (easter)
- ebi (ebi)
- Egfr (Epidermal growth factor receptor)
- Eip74EF (Ecdysone-induced protein 74EF)
- emc (extra macrochaetae)
- ems (empty spiracles)
- enc (encore)
- fand (fandango)
- fs(1)K10 (female sterile (1) K10)
- fs(2)mel3 (female sterile (2) maternal effect lethal 3)
- fs(2)mel7 (female sterile (2) maternal effect lethal 7)
- ftz-f1 (ftz transcription factor 1)
- gbb (glass bottom boat)
- gd (gastrulation-defective)
- gl(1)170-20 (gl(1)170-20)
- gl(2L)210-31 (gl(2L)210-31)
- gl(2L)266-11 (gl(2L)266-11)
- grn (grain)
- hb (hunchback)
- hh (hedgehog)
- hkb (huckebein)
- hop (hopscotch)
- KdelR (KDEL receptor)
- Kr-h1 (Kruppel homolog 1)
- L (Lobe)
- l(2)gl (lethal (2) giant larvae)
- lilli (lilliputian)
- lin (lines)
- lmd (lame duck)
- Max (Max)
- Med (Medea)
- mir-14 (mir-14 stem loop)
- mldr (mulder)
- Mmp1 (Matrix metalloproteinase 1)
- mod (modulo)
- morgue (modifier of rpr and grim, ubiquitously expressed)
- Myd88 (Myd88)
- nanos (nanos)
- nej (nejire)
- nkd (naked cuticle)
- Nmt (N-myristoyl transferase)
- Nuak (Nuak family kinase)
- pch (parched)
- peb (pebbled)
- phyl (phyllopod)
- pll (pelle)
- Polr2B (RNA polymerase II subunit B)
- psq (pipsqueak)
- Raf (Raf oncogene)
- Ras85D (Ras oncogene at 85D)
- Rho1 (Rho1)
- rtv (retroactive)
- salm (spalt major)
- sax (saxophone)
- scu (scully)
- scw (screw)
- sel (seele)
- Ser (Serrate)
- Set8 (SET domain containing 8)
- sgg (shaggy)
- Shc (SHC-adaptor protein)
- shn (schnurri)
- sog (short gastrulation)
- Sox14 (Sox box protein 14)
- sqd (squid)
- Src64B (Src oncogene at 64B)
- Stat92E (Signal-transducer and activator of transcription protein at 92E)
- tamo (tamo)
- tkv (thickveins)
- tll (tailless)
- tor (torso)
- TP53INP (Tumor protein p53 inducible nuclear protein)
- Trf2 (TATA box binding protein-related factor 2)
- trh (trachealess)
- trk (trunk)
- tsl (torso-like)
- ttk (tramtrack)
- tyn (trynity)
- ush (u-shaped)
- vri (vrille)
- vvl (ventral veins lacking)
- wek (weckle)
- wg (wingless)
- wol (wollknaeuel)
- X-103-22 (X-103-22)
- X-136-10 (X-136-10)
- X-195-35 (X-195-35)
- X-40-2 (X-40-2)
- X-72-7 (X-72-7)
- X-86-9 (X-86-9)
- zih

Phenotype: spiracle
Opening of the tracheal system on the surface of the body.
Identifier: FBbt:00005054
Parent terms: is a integumentary specialization; part of tracheal system
Child terms with annotated genes: embryonic/larval spiracle (106); pupal spiracle (17); adult spiracle (3)
